Organism: Homo sapiens
Source: Rat Genome Database disease ontology annotations
Evidence codes: IAGP association of genotype and phenotype

Genes annotated directly (2):
- ZFPM2 (zinc finger protein, FOG family member 2): IAGP from OMIM; IAGP from ClinVar PMID:17568391; IAGP from ClinVar PMID:24469719; 3 more
- ZFPM2-AS1 (ZFPM2 antisense RNA 1): IAGP from ClinVar PMID:17568391

Disease: 46,XY sex reversal 9
A 46 XY sex reversal characterized by an XY karyotype, phenotypically female genitalia and failure to develop secondary sexual characteristics at puberty including menstruation that has material basis in heterozygous mutation in the ZFPM2 gene on chromosome 8q23.1.
Identifier: DOID:0111770
Synonyms: 46,XY sex reversal, ZFPM2-related; SRXY9
Parent terms: is a autosomal dominant disease; is a 46,XY complete gonadal dysgenesis
